Curated Gene Ontology annotations of one organism
Evidence codes: EXP inferred from experiment; IDA direct assay

aristolochene synthase activity (molecular function, GO:0045483)
- prx2 (Aristolochene synthase): enables, EXP PMID:8440737; enables, EXP PMID:15186158

aspartic-type endopeptidase activity (molecular function, GO:0004190)
- aspA (Penicillopepsin-1): enables, IDA PMID:9413440; enables, EXP PMID:4790849

response to ammonium ion (biological process, GO:0060359)
- aspA: involved in, IDA PMID:9413440

response to pH (biological process, GO:0009268)
- aspA: involved in, IDA PMID:9413440

extracellular region (cellular component, GO:0005576)
- aspA: located in, IDA PMID:9413440

Organism: Penicillium roqueforti
